Relations of Homo sapiens MUC1 in MSigDB transcription factor motif sets, through Pathway Commons

MUC1 has its expression controlled by SP1; STAT1.